Plasmodium chabaudi: curated Gene Ontology annotations
Source: UniProt-GOA
Evidence codes: ISS sequence or structural similarity

cytochrome-c oxidase activity (molecular function, GO:0004129)
- COI (Cytochrome c oxidase subunit 1): enables, ISS

host cell plasma membrane (cellular component, GO:0020002)
- ROPE (Repetitive organellar protein): located in, ISS

mitochondrial inner membrane (cellular component, GO:0005743)
- MT-CYB (Cytochrome b): located in, ISS
- COI: located in, ISS
